Tangier disease
Homo sapiens, Orphanet rare diseases and associated genes

A rare, genetic neurometabolic disease characterized biochemically by an almost complete absence of plasma high-density lipoproteins (HDL), and clinically by liver, spleen, lymph node and tonsil enlargement along with multifocal peripheral neuropathy, corneal, skin and nail and, occasionally, cardiovascular disease.

Identifier: ORPHA:31150
Parent terms: is a Hypoalphalipoproteinemia; is a Neurometabolic disease; is a Rare hereditary metabolic disease with peripheral neuropathy; is a Rare hereditary systemic disease with peripheral neuropathy

Associated genes (1):
- ABCA1 (ATP binding cassette subfamily A member 1): disease-causing germline mutation(s), PMID:10535983
